HP_MUSCLE_FIBER_NECROSIS
Homo sapiens, MSigDB 2026.2.Hs, Human Phenotype Ontology

Muscle fiber necrosis. Abnormal cell death involving muscle fibers usually associated with break in, or absence of, muscle surface fiber membrane and resulting in irreversible damage to muscle fibers. [https://orcid.org/0000-0002-0736-9199]

Exact source: HP:0003713

Members (15):
ACTA1 COL6A1 COL6A2 DHX16 MEGF10 MLIP PHKA1 POLG POPDC1 POPDC3 SGCA SGCG SMN1 TWNK VMA21
